Organism: Homo sapiens
Source: Harmonizome dataset GO Biological Process Annotations 2015
Set type: biological process

Genes (152):
ZWILCH FOXN3 FANCG KNL1 HINFP TIPIN PSMG2 NEK11 HUS1 CHFR RFWD3 NEK6 ANAPC4 CDC6 MBD4 CDK1 UBE2C CCNG1 RPS27L USP17L2 FBXO31 ATM ABRAXAS1 MAP3K20 CDKN2B
BRIP1 BUB3 RB1 ZW10 FBXO6 SETMAR CLSPN TGFB1 CCND1 MAD2L2 PRCC BRCC3 DCLRE1B CDC16 SPDL1 IER3 RAD1 DLG1 RPS6 CSNK2A2 NABP1 ATRIP CCNE2 PLK5 ZWINT
CDC20 MAPK14 BUB1 DTL CDC14B STIL ANAPC10 CSNK2A1 AURKB MSH2 CDT1 INTS3 PLK3 ANAPC7 CHEK2 E2F1 KLHL22 PTPN11 SYF2 UIMC1 CHEK1 TP63 CENPF TOP2B ATF2
ZNF207 PLK2 CDK5RAP3 NAE1 BABAM2 RAD17 TAOK3 BRCA1 USP28 BCL2L1 MAD2L1BP H2AX DNA2 UBE2D1 TOP2A HMGA2 ATR XPC SMC1A MAD1L1 CEP63 TTK CCNG2 HUS1B NABP2
RPA2 PLK1 RAD9B TRRAP ANAPC2 BRSK1 WNT9A TEX14 PEA15 NBN HRAS CDC27 CCNA2 FOXO4 APC CDK2 C10orf90 BLM MAD2L1 CLOCK ANAPC1 CDC23 CDC26 INTS7 RPA4
MAPKAPK2 GIGYF2 RHNO1 UBE2E1 RPA1 ANAPC11 STRA8 BUB1B RBBP8 ANAPC5 TP53 MDC1 HORMAD1 MRE11 FZR1 TICRR WAC TAOK2 BABAM1 TPR CDC45 TAOK1 TP73 ZNF830 KNTC1
RAD9A TIPRL

Set: cell cycle checkpoint
A cell cycle process that controls cell cycle progression by monitoring the integrity of specific cell cycle events. A cell cycle checkpoint begins with detection of deficiencies or defects and ends with signal transduction. (Gene Ontology, GO_0000075)
Link: http://amigo.geneontology.org/amigo/term/GO:0000075
